GO term: negative regulation of dendritic cell dendrite assembly
Species: Homo sapiens
Database: Gene Ontology annotations
Description: Any process that stops, prevents or reduces the frequency, rate or extent of dendritic cell dendrite assembly.
Identifier: GO:2000548
Parent terms: is a negative regulation of plasma membrane bounded cell projection assembly; is a regulation of dendritic cell dendrite assembly
Regulates: negatively regulates dendritic cell dendrite assembly
Aspect: biological process
Evidence codes: ISS sequence or structural similarity

Genes annotated directly (1):
- CCL21 (C-C motif chemokine ligand 21): involved in, ISS
